Organism: Mus musculus
Source: miEAA, TransmiR Transcription factors precursor

microRNAs (99):
mmu-mir-18a, mmu-mir-101c, mmu-mir-19b-1, mmu-mir-20a, mmu-mir-207, mmu-mir-1195, mmu-mir-12193, mmu-mir-6955, mmu-mir-6896, mmu-mir-6236, mmu-mir-5130, mmu-mir-8111, mmu-mir-191, mmu-mir-8094, mmu-mir-292a, mmu-mir-1963, mmu-mir-335, mmu-mir-6922, mmu-mir-6951, mmu-mir-6920, mmu-mir-1892, mmu-mir-293, mmu-mir-8097, mmu-mir-1960, mmu-mir-7233,
mmu-mir-5134, mmu-mir-7044, mmu-mir-149, mmu-mir-17, mmu-mir-5620, mmu-mir-7001, mmu-mir-3109, mmu-mir-6911, mmu-mir-141, mmu-mir-12202, mmu-mir-3084-1, mmu-mir-291a, mmu-mir-6400, mmu-mir-33, mmu-mir-6998, mmu-mir-7647, mmu-mir-19a, mmu-mir-200c, mmu-mir-12185, mmu-mir-7005, mmu-mir-709, mmu-mir-676, mmu-mir-3064, mmu-mir-719, mmu-mir-484,
mmu-mir-7687, mmu-mir-22, mmu-mir-6996, mmu-mir-5618, mmu-mir-425, mmu-mir-295, mmu-mir-6926, mmu-mir-6546, mmu-mir-6968, mmu-mir-3061, mmu-mir-291b, mmu-mir-6537, mmu-mir-7017, mmu-mir-143, mmu-mir-1942, mmu-mir-7013, mmu-mir-7003, mmu-mir-678, mmu-mir-762, mmu-mir-6921, mmu-mir-126a, mmu-mir-687, mmu-mir-8106, mmu-mir-6540, mmu-mir-6965,
mmu-mir-5616, mmu-mir-32, mmu-mir-1894, mmu-mir-5123, mmu-mir-8109, mmu-mir-708, mmu-mir-294, mmu-mir-3063, mmu-mir-6962, mmu-mir-290a, mmu-mir-6990, mmu-mir-186, mmu-mir-6975, mmu-mir-92a-1, mmu-mir-6967-2, mmu-mir-7036b, mmu-mir-6919, mmu-mir-7020, mmu-mir-1938, mmu-mir-6369, mmu-mir-6997, mmu-mir-7009, mmu-mir-1943, mmu-mir-6927

microRNA set: Klf4
